# TG(16:1(9Z)/22:2(13Z,16Z)/22:6(4Z,7Z,10Z,13Z,16Z,19Z))

Organism: Homo sapiens
Source: Harmonizome dataset HMDB Metabolites of Enzymes
Set type: metabolite
Association: protein-metabolite associations by manual literature curation
Measurement: association by literature curation

Genes (34):
- APOB (apolipoprotein B)
- DGAT1 (diacylglycerol O-acyltransferase 1)
- CPT2 (carnitine palmitoyltransferase 2)
- CEL (carboxyl ester lipase)
- CPT1B (carnitine palmitoyltransferase 1B)
- PNLIPRP2 (pancreatic lipase related protein 2 (gene/pseudogene))
- MOGAT3 (monoacylglycerol O-acyltransferase 3)
- MOGAT1 (monoacylglycerol O-acyltransferase 1)
- MOGAT2 (monoacylglycerol O-acyltransferase 2)
- LPL (lipoprotein lipase)
- MTTP (microsomal triglyceride transfer protein)
- PNLIPRP1 (pancreatic lipase related protein 1)
- CES1 (carboxylesterase 1)
- PNPLA3 (patatin like domain 3, 1-acylglycerol-3-phosphate O-acyltransferase)
- LIPF (lipase F, gastric type)
- LIPA (lipase A, lysosomal acid type)
- LIPC (lipase C, hepatic type)
- PNPLA4 (patatin like domain 4, phospholipase and triacylglycerol lipase)
- MGLL (monoglyceride lipase)
- CETP (cholesteryl ester transfer protein)
- SLC27A1 (solute carrier family 27 member 1)
- APOA5 (apolipoprotein A5)
- LIPE (lipase E, hormone sensitive type)
- DGAT2 (diacylglycerol O-acyltransferase 2)
- CPT1A (carnitine palmitoyltransferase 1A)
- PNLIP (pancreatic lipase)
- CD36 (CD36 molecule (CD36 blood group))
- LIPG (lipase G, endothelial type)
- APOA1 (apolipoprotein A1)
- APOC3 (apolipoprotein C3)
- PLB1 (phospholipase B1)
- APOA4 (apolipoprotein A4)
- P4HB (prolyl 4-hydroxylase subunit beta)
- APOE (apolipoprotein E)

Link: http://www.hmdb.ca/metabolites/HMDB48873
